Organism: Homo sapiens
Source: Gene Ontology annotations
Aspect: molecular function
Further genes annotated only to more specific terms: 303
Evidence codes: IBA biological aspect of ancestor; IDA direct assay; IEA electronic annotation

Genes annotated directly (3):
- BCCIP (BRCA2 and CDKN1A interacting protein): enables, IDA PMID:10878006
- GSKIP (GSK3B interacting protein): enables, IBA
- PIK3R1 (phosphoinositide-3-kinase regulatory subunit 1): enables, IEA

GO term: kinase regulator activity
Modulates the activity of a kinase, an enzyme which catalyzes of the transfer of a phosphate group, usually from ATP, to a substrate molecule.
Identifier: GO:0019207
Parent terms: is a enzyme regulator activity
Child terms with annotated genes: kinase activator activity (158); kinase inhibitor activity (98); protein kinase regulator activity (272); phosphatidylinositol 3-kinase regulator activity (14); 1-phosphatidylinositol-3-kinase regulator activity (6)
